regulation of protein localization to nucleus (GO:1900180)
Caenorhabditis elegans, WormEnrichr library GO Biological Process 2018

Set type: genes annotated to a Gene Ontology biological process

Genes (9):
- daf-28 (uncharacterized protein)
- kgb-1 (GLH-binding kinase 1)
- daf-2 (Insulin-like receptor subunit beta;Protein kinase domain-containing protein;receptor protein-tyrosine kinase)
- prmt-1 (Protein arginine N-methyltransferase 1)
- lab-1 (Long arms of the bivalent protein 1)
- vhp-1 (Tyrosine-protein phosphatase vhp-1;protein-tyrosine-phosphatase)
- wrm-1 (Armadillo repeat-containing protein wrm-1)
- pmk-1 (Mitogen-activated protein kinase pmk-1)
- fsn-1 (F-box/SPRY domain-containing protein 1)
